Transcription factor: ZSCAN2 (zinc finger and SCAN domain containing 2)
Species: Homo sapiens
Database: ChEA3, GTEx co-expression library
Content: the 300 genes whose expression follows the factor's most closely across GTEx samples

Co-expressed genes (300):
SLC43A1, RNF214, CNNM3, LINC00339, PABPC4, PLIN5, ERO1B, PSMD6, AGAP5, TMEM52, GRB10, PSEN2, TPST2, TMEM97, KIRREL2, CELA3A, SPINK1, NR5A2, PRDX4, CEL, ENKD1, PLA2G1B, DHRS12, CPB1, KLK1,
CTRL, PNLIPRP1, SEL1L, RHOXF1P1, RBPJL, CTRB1, NOSIP, DERL2, CELA3B, CPA2, PRSS1, TUT1, SPAG4, TEX261, BHLHA15, SERPINI2, PGAP6, PDX1, POLL, LINC01829, SYCN, CLPS, CPA1, MNX1-AS2, SCTR,
GP2, LINC01942, CELP, TMEM150A, PRSS3, SPSB4, EIF4EBP1, TECPR1, PDIA2, TMED11P, LMF2, SLC38A9, SRPRA, CTRB2, LARP1B, SIDT2, OGFOD2, GNMT, CTRC, SLC25A38, SLC39A5, SLC30A2, SIL1, ARSL, CELA2B,
CELA2A, SCLY, MBOAT2, THAP12, EIF3G, TMED6, ERP27, AMY2B, CFTR, ERICH5, CTNS, BTD, DYM, EGF, SLC25A45, EPB41L4B, LINC02532, HOMER2, AQP12B, INSR, INS, EEF1AKMT3, GUCA1C, CHCHD5, MNX1,
PPP2R2D, IFT20, ALG5, ZFPM1, METTL23, BET1L, ONECUT1, NAA16, PCMTD1, RAC1, PKHD1, SLC38A10, PNLIP, FBXW12, MOB3C, ORMDL3, TEX11, ZNF496, MTRF1, MKNK1, ZDHHC4, NFKBIL1, SERPINA4, BNIP3, ZNF33B,
RPH3AL, KRTCAP2, PLPP5, AKR7A3, PTF1A, ECI2, CDRT15P3, FAM174B, STX6, KLHDC2, FKBP11, UBE2R2-AS1, MPV17L, SSR2, SGF29, HACL1, PITPNA, FOXA3, MIA3, AMY2A, SYVN1, ANKRD62, ZNF524, MACO1, SRPRB,
HYI, ARFGAP3, ANGEL1, EEF1D, CUZD1, TCEA3, DHRSX, HDLBP, TADA2B, GTF2E2, CHID1, IGBP1, CMTM8, SLC38A5, UBA5, ICA1, ARPIN, IFRD2, CRAT, FAM114A2, SWT1, KCNMB3, YWHAZ, KCTD1, TIMM9,
EPN2, ZBTB42, AQP12A, SLC30A8, THEM4, LINC00671, SPR, GSTA2, TTI1, LHFPL5, GCG, SLC37A4, POLR1D, DAP, MNX1-AS1, GATM, C18orf21, RNF186, SLC33A1, FAM3B, ALG2, ZNF69, B4GALT7, REG1A, BLTP3A,
HPN, ARAF, PREB, ABCD1, OR6T1, CCNG1, RPL36AL, PAFAH2, HEXD, DM1-AS, TENT5C, ZNF385A, DYNLL1, WDR5B, SND1, ZNF782, LINC01238, TRIP11, OR6M1, ARSD, ELAPOR1, NPHS1, ALG1, MAP3K21, KCNK16,
SOX21-AS1, NPRL2, IL22RA1, SEC61B, GPR150, MBL1P, BFAR, PHKA2, IFRD1, SURF1, DCAF11, OARD1, DCDC2, LINC01625, FGF12-AS2, GPSM2, ANAPC16, CLPSL2, PEX6, RFNG, PACSIN2, TTC17, AQP8, ZSCAN9, GCAT,
PSKH1, METAP1D, BMP7, HRAS, CRACR2B, BAIAP2, STX18, PGGHG, ACP2, XBP1, TMEM258, ATG4A, ANKRD53, TP53INP1, DNAJB9, CELSR2, GPR119, ANXA4, UBE2R2, CDS1, YIPF3, GRPR, RAB14, VPS51, ARAP2,
TMUB1, ETFBKMT, RAB5A, TRIM27, CD9, STARD10, EBAG9, PGM3, ZNF641, RAB11A, ZSCAN29, ANKAR, RWDD2A, CLMN, TMEM120A, ADORA2B, TRPV6, NOA1, RAPGEFL1, FOXA2, ROBO1, SLC16A12, ODR4, GIPC1, ZNF98
